osteogenesis imperfecta type 13
Xenopus laevis, Alliance of Genome Resources disease annotations

An osteogenesis imperfecta that has material basis in mutation in the BMP1 gene on chromosome 8p21.

Identifier: DOID:0110342
Synonyms: BMP1-related condition; OI13; OI, type XIII; osteogenesis imperfecta type XIII
Parent terms: is a autosomal recessive disease; is a osteogenesis imperfecta
Evidence codes: IEA electronic annotation

Associated genes (2):
- bmp1.L (bone morphogenetic protein 1 L homeolog): implicated via orthology, IEA based on BMP1 (Hsa)
- bmp1.S (bone morphogenetic protein 1 S homeolog): implicated via orthology, IEA based on BMP1 (Hsa)
